azoospermia
Saccharomyces cerevisiae S288C, Alliance of Genome Resources disease annotations

A male infertility disease characterized by the absence of any measurable level of sperm in semen.

Identifier: DOID:14227
Parent terms: is a male infertility
Child terms with annotated genes: spermatogenic failure 3 (1); X-linked spermatogenic failure 2 (1); spermatogenic failure 61 (1)
Evidence codes: IEA electronic annotation; ISS sequence or structural similarity

Associated genes (11):
- BDF1 (chromatin-binding protein BDF1): implicated via orthology, IEA based on BRDT (Hsa) | marker via orthology, IEA based on BRDT (Hsa)
- BDF2 (Bdf2p): implicated via orthology, IEA based on BRDT (Hsa) | marker via orthology, IEA based on BRDT (Hsa)
- CDC34 (SCF E2 ubiquitin-protein ligase catalytic subunit CDC34): implicated, ISS based on UBE2B (Hsa) PMID:28542158
- HAT2 (Hat2p): implicated via orthology, IEA based on Caf1-55 (Dme), RBBP7 (Hsa)
- INO1 (inositol-3-phosphate synthase INO1): implicated via orthology, IEA based on Inos (Dme)
- LEA1 (U2 snRNP complex subunit LEA1): implicated via orthology, IEA based on U2A (Dme)
- PTP2 (tyrosine protein phosphatase PTP2): implicated via orthology, IEA based on Lar (Dme)
- RAD10 (DNA repair protein RAD10): implicated via orthology, IEA based on ERCC1 (Hsa)
- REH1 (Reh1p): implicated via orthology, IEA based on CG6769 (Dme)
- REI1 (Rei1p): implicated via orthology, IEA based on CG6769 (Dme)
- YIP1 (transporter YIP1): implicated via orthology, IEA based on Yip1d1 (Dme)

Further genes annotated to more specific terms (3):
- IRR1 (cohesin subunit IRR1)
- NPL3 (mRNA-binding protein NPL3)
- SPO22 (Spo22p)
